negative regulation of antimicrobial peptide production
Caenorhabditis elegans, Gene Ontology annotations

Any process that stops, prevents, or reduces the frequency, rate, or extent of antimicrobial peptide production.

Identifier: GO:0002785
Synonyms: down regulation of antimicrobial peptide production; down-regulation of antimicrobial peptide production; downregulation of antimicrobial peptide production
Parent terms: is a negative regulation of production of molecular mediator of immune response; is a regulation of antimicrobial peptide production; is a negative regulation of antimicrobial humoral response
Regulates: negatively regulates antimicrobial peptide production
Aspect: biological process
Evidence codes: IMP mutant phenotype

Genes annotated directly (2):
- crn-7 (Cell-death-related nuclease 7): acts upstream of or within positive effect, IMP PMID:26251453
- nuc-1 (Deoxyribonuclease-2): acts upstream of or within positive effect, IMP PMID:26251453
